GO term: SUMO-specific endopeptidase activity
Species: Drosophila melanogaster
Database: Gene Ontology annotations
Description: Catalysis of the hydrolysis of peptide bonds between an alpha-carboxyl group and an alpha-amino group within the small conjugating protein SUMO.
Identifier: GO:0070139
Parent terms: is a ubiquitin-like protein-specific endopeptidase activity
Aspect: molecular function
Evidence codes: IBA biological aspect of ancestor

Genes annotated directly (2):
- velo (veloren): enables, IBA
- pira (pirate): enables, IBA
